regulation of vacuole organization
Homo sapiens, Harmonizome dataset GO Biological Process Annotations 2023

Any process that modulates the frequency, rate or extent of a process involved in the formation, arrangement of constituent parts, or disassembly of a vacuole. (Gene Ontology, GO_0044088)

Link: http://amigo.geneontology.org/amigo/term/GO_0044088
Set type: biological process
Association: gene-biological process associations from curated gene annotations
Measurement: association by literature curation

Genes (18):
RNF186 ELAPOR1 MTMR3 TBC1D12 UBQLN2 EFNB1 SCARB2 EPHB2 C9orf72 IFT88 RAB1B ANXA2 RAB5A TBC1D14 PIKFYVE LAPTM4B MTM1 IFT20
